TNFRSF10B (Homo sapiens): relations recorded in curated interaction databases

TNFRSF10B interacts with ACVR1 (BioGRID) [PMID 33961781]; ACVR2B (BioGRID) [PMID 33961781]; ANKRD26P1 (BioGRID) [PMID 33961781]; ARAP1 (IntAct) [PMID 18165900]; ARHGDIA (BioGRID) [PMID 15659383]; ARRDC3 (IntAct/BioGRID) [PMID 28514442, 33961781]; ASIC1 (IntAct/BioGRID) [PMID 28514442, 33961781]; ASPH (IntAct/BioGRID) [PMID 32296183]; ATF2 (BIND) [PMID 15546613]; AVPR2 (BioGRID) [PMID 33961781]; BET1 (IntAct/BioGRID) [PMID 29568061]; BID (BioGRID) [PMID 15659383]; CASP10 (BioGRID/HPRD) [PMID 9325248, 15659383]; CASP8 (IntAct/BioGRID/HPRD) [PMID 9325248, 10894160, 11940602, 12218097, 15388581, 15659383 and 12 more]; CAV1 (BioGRID) [PMID 19432816]; CBL (BioGRID) [PMID 19932172, 28972304]; CBLB (BioGRID) [PMID 28972304]; CD83 (BioGRID) [PMID 33961781]; CDC42 (BioGRID) [PMID 31478661, 31871319]; CFLAR (BioGRID/HPRD) [PMID 9325248, 11940602, 19343040, 23142077, 32313199]; CFTR (IntAct) [PMID 36012204]; CHUK (BIND) [PMID 15808510]; CKAP4 (IntAct/BioGRID) [PMID 26186194, 28514442]; CLDND1 (BioGRID) [PMID 33961781]; CLEC4D (BioGRID) [PMID 34709727].
TNFRSF10B interacts with CSNK1G2 (BioGRID) [PMID 33961781]; CSPG5 (BioGRID) [PMID 33961781]; CTNNB1 (BIND) [PMID 15592430]; CUL1 (BioGRID) [PMID 32313199]; CUL3 (BioGRID) [PMID 23142077, 32313199]; CXCR4 (BioGRID) [PMID 33961781]; CYB561D2 (BioGRID) [PMID 33961781]; DDIT3 (IntAct) [PMID 20686688]; DDR1 (IntAct/BioGRID) [PMID 28514442, 33961781]; DNAJC5 (BioGRID) [PMID 33957083]; DNAJC5B (BioGRID) [PMID 33957083]; E2F1 (BIND) [PMID 11799067, 15706352]; E2F2 (BIND) [PMID 15706352]; E2F3 (BIND) [PMID 15706352]; E2F4 (BIND) [PMID 11799067, 15525513, 15706352, 15782160]; EDAR (BioGRID) [PMID 33961781]; EGFR (BioGRID) [PMID 24797263]; ERBB2 (BIND) [PMID 15380516]; ESR1 (BIND) [PMID 15808510]; EZR (BioGRID) [PMID 15659383]; FADD (IntAct/BioGRID/HPRD) [PMID 9430227, 10894160, 11940602, 15388581, 15659383, 23142077 and 7 more]; FAM131B (BioGRID) [PMID 26186194]; FAS (BioGRID) [PMID 15659383]; FASLG (BioGRID) [PMID 15659383]; FFAR1 (BioGRID) [PMID 33961781].
TNFRSF10B interacts with FGFR1 (IntAct/BioGRID) [PMID 26186194, 28514442, 33961781]; FLVCR1 (IntAct/BioGRID) [PMID 26186194, 28514442, 33961781]; FUBP1 (BIND) [PMID 15502847]; FYN (IntAct/BioGRID) [PMID 28514442, 33961781]; GINM1 (IntAct/BioGRID) [PMID 26186194, 28514442, 33961781]; GPM6A (BioGRID) [PMID 33961781]; GPR3 (BioGRID) [PMID 33961781]; GPR35 (BioGRID) [PMID 33961781]; GPRC5B (BioGRID) [PMID 33961781]; GPRC5D (BioGRID) [PMID 33961781]; H4C1 (BIND) [PMID 15765097]; H4C11 (BIND) [PMID 15765097]; H4C12 (BIND) [PMID 15765097]; H4C13 (BIND) [PMID 15765097]; H4C14 (BIND) [PMID 15765097]; H4C15 (BIND) [PMID 15765097]; H4C16 (BIND) [PMID 15765097]; H4C2 (BIND) [PMID 15765097]; H4C3 (BIND) [PMID 15765097]; H4C4 (BIND) [PMID 15765097]; H4C5 (BIND) [PMID 15765097]; H4C6 (BIND) [PMID 15765097]; H4C8 (BIND) [PMID 15765097]; H4C9 (BIND) [PMID 15765097]; HAVCR1 (BioGRID) [PMID 29742433].
TNFRSF10B interacts with HDAC1 (BIND) [PMID 15674334]; HEPACAM2 (IntAct/BioGRID) [PMID 26186194, 28514442, 33961781]; IFI35 (BIND) [PMID 15380516]; IFITM1 (BioGRID) [PMID 34709727]; IFITM3 (BioGRID) [PMID 34709727]; IFNAR1 (BioGRID) [PMID 33961781]; IFNGR1 (IntAct/BioGRID) [PMID 26186194, 28514442, 33961781]; IL1R1 (IntAct/BioGRID) [PMID 28514442, 33961781]; IL20RB (BioGRID) [PMID 33961781]; ITCH (BioGRID) [PMID 19808964]; JUN (BIND) [PMID 15546613]; KCNE3 (BioGRID) [PMID 33961781]; KCNE4 (BioGRID) [PMID 33961781]; KCNK3 (IntAct) [PMID 36012204]; KIR2DL4 (BioGRID) [PMID 33961781]; KRAS (BioGRID) [PMID 34079125]; LAMP1 (BioGRID) [PMID 34079125]; LAMTOR1 (BioGRID) [PMID 33961781]; LAPTM4B (IntAct/BioGRID) [PMID 26186194, 28514442, 33961781]; LPAR1 (BioGRID) [PMID 33961781]; LRRIQ1 (IntAct/BioGRID) [PMID 28514442, 33961781]; LSR (BioGRID) [PMID 26186194]; LTBR (IntAct/BioGRID) [PMID 26186194, 28514442, 33961781]; MADD (HPRD) [PMID 15208670]; MAPK8 (BioGRID) [PMID 15659383].
TNFRSF10B interacts with MARCHF1 (BioGRID) [PMID 33961781]; MARCHF2 (BioGRID) [PMID 33961781]; MARCHF3 (BioGRID) [PMID 32614325]; MARCHF8 (BioGRID) [PMID 32614325]; MFAP3 (IntAct/BioGRID) [PMID 26186194, 28514442, 33961781]; MICA (IntAct/BioGRID) [PMID 26186194, 28514442, 33961781]; MICB (BioGRID) [PMID 33961781]; MSN (BioGRID) [PMID 15659383]; MTUS2 (BioGRID) [PMID 33961781]; MUC1 (IntAct/BioGRID) [PMID 32296183]; MYC (BIND) [PMID 15856024]; NCOA3 (BIND) [PMID 15808510]; NDFIP1 (IntAct/BioGRID) [PMID 26186194, 28514442, 33961781]; NFATC2 (BIND) [PMID 15897878]; OPRL1 (BioGRID) [PMID 33961781]; ORC2 (BIND) [PMID 15910003]; PAK1 (IntAct) [PMID 25843002]; PCDHAC1 (BioGRID) [PMID 33961781]; PLPPR1 (BioGRID) [PMID 33961781]; POLR2A (BIND) [PMID 15808510, 15899964]; PRAF2 (BioGRID) [PMID 26186194]; PRKCD (BIND) [PMID 12805378]; PROKR1 (BioGRID) [PMID 33961781]; PRPH2 (BioGRID) [PMID 33961781]; PTPRN2 (BioGRID) [PMID 33961781].
TNFRSF10B interacts with PTRH2 (IntAct/BioGRID) [PMID 26186194, 28514442, 33961781]; RAC1 (IntAct/BioGRID) [PMID 25843002, 31871319]; RAC2 (BioGRID) [PMID 31871319]; RAC3 (BioGRID) [PMID 31871319]; RARA (BIND) [PMID 12805378]; RBL2 (BIND) [PMID 15525513]; RBX1 (BioGRID) [PMID 32313199]; REEP5 (BioGRID) [PMID 26186194]; RELT (BioGRID) [PMID 33961781]; REST (BIND) [PMID 15035981]; RHOA (BioGRID) [PMID 15659383, 31871319]; RHOB (BioGRID) [PMID 31871319]; RHOC (BioGRID) [PMID 31871319]; RHOF (BioGRID) [PMID 31871319]; RHOG (BioGRID) [PMID 31871319]; RHOH (BioGRID) [PMID 31871319]; RHOJ (BioGRID) [PMID 31871319]; RHOQ (BioGRID) [PMID 31871319]; RHOU (BioGRID) [PMID 31871319]; RHOV (BioGRID) [PMID 31871319]; RIGI (BioGRID) [PMID 32513696]; RIPK1 (BioGRID/HPRD) [PMID 9430227, 22585859, 32313199]; RND2 (BioGRID) [PMID 31871319]; RNF11 (IntAct/BioGRID) [PMID 28514442, 33961781]; RNF128 (BioGRID) [PMID 32614325].
TNFRSF10B interacts with RNF149 (IntAct/BioGRID) [PMID 26186194, 28514442, 33961781]; RNF183 (BioGRID) [PMID 31889078]; RNF4 (BioGRID) [PMID 29180619]; RYK (BioGRID) [PMID 33961781]; SCAMP1 (IntAct/BioGRID) [PMID 26186194, 28514442, 33961781]; SKP1 (BioGRID) [PMID 32313199]; SKP2 (BioGRID) [PMID 32313199]; SLAMF1 (BioGRID) [PMID 33961781]; SLC15A4 (IntAct/BioGRID) [PMID 26186194, 28514442, 33961781]; SLC1A1 (IntAct/BioGRID) [PMID 28514442, 33961781]; SLC20A1 (IntAct/BioGRID) [PMID 28514442, 33961781]; SMARCA4 (BIND) [PMID 15035981]; SMARCC2 (BIND) [PMID 15035981]; SP1 (BIND) [PMID 15674334]; SPPL2B (BioGRID) [PMID 33961781]; STX12 (BioGRID) [PMID 26186194]; STX3 (IntAct/BioGRID) [PMID 26186194, 28514442]; SYT11 (BioGRID) [PMID 33961781]; TAF1 (BIND) [PMID 15899964]; TCF7L2 (BIND) [PMID 16007074]; TFRC (BioGRID) [PMID 34709727]; TGFBR2 (BioGRID) [PMID 33961781]; TIMM50 (BioGRID) [PMID 15044455]; TMEM17 (IntAct/BioGRID) [PMID 26638075]; TMEM214 (IntAct/BioGRID) [PMID 26186194, 28514442, 33961781].
TNFRSF10B interacts with TMEM223 (IntAct/BioGRID) [PMID 28514442, 33961781]; TMEM231 (IntAct/BioGRID) [PMID 26186194, 28514442, 33961781]; TMEM31 (BioGRID) [PMID 32296183]; TMEM59 (BioGRID) [PMID 33961781]; TNFAIP3 (BioGRID) [PMID 22585859]; TNFRSF10A (IntAct/BioGRID/HPRD) [PMID 9430228, 10894160, 15388581, 19427028, 28514442, 29795330 and 1 more]; TNFRSF10C (BioGRID) [PMID 33961781]; TNFRSF10D (HPRD) [PMID 16319225]; TNFRSF13B (IntAct/BioGRID) [PMID 28514442, 33961781]; TNFRSF1A (BioGRID) [PMID 15659383]; TNFSF10 (BIND/IntAct/DIP/BioGRID) [PMID 9311998, 9325248, 10542098, 10549288, 10894160, 11094155 and 15 more]; TP53 (BIND) [PMID 14623878, 15607964, 15674334]; TRADD (BioGRID/HPRD) [PMID 9430227]; TRAF2 (BioGRID) [PMID 22585859, 23142077, 32313199]; TRIM25 (BioGRID) [PMID 29117863]; TRIM66 (BioGRID) [PMID 31753913]; TRIM67 (BioGRID) [PMID 36215168]; TSPAN12 (IntAct) [PMID 19587294]; TSPAN3 (IntAct/BioGRID) [PMID 26186194, 28514442, 33961781]; UGCG (IntAct/BioGRID) [PMID 26186194, 28514442]; VAMP3 (IntAct/BioGRID) [PMID 26186194, 28514442, 33961781]; VAMP5 (BioGRID) [PMID 33961781]; VSIG4 (BioGRID) [PMID 33961781]; XRCC5 (BIND) [PMID 15910003]; ZBTB17 (BIND) [PMID 15856024].
TNFRSF10B interacts with ZDHHC15 (IntAct/BioGRID) [PMID 32296183]; ZNF236 (BIND) [PMID 15897878].
TNFRSF10B is in a complex with TNFSF10 (CORUM) [PMID 27542249].